Organism: Homo sapiens
Source: miEAA, miRTarBase mature

microRNAs (1):
hsa-miR-193b-3p

microRNA set: IQCA1
